Organism: Homo sapiens
Source: Harmonizome dataset HPO Gene-Disease Associations
Set type: phenotype
Association: gene-phenotype associations by mapping disease genes to disease phenotypes
Measurement: association by data aggregation

Genes (356):
DLL3, FANCM, KIF7, NPHP1, RUNX2, RBM8A, RPS10, B3GAT3, ESCO2, CHN1, RAI1, HES7, ASXL1, SF3B4, CHRNA1, SIX1, KDM6A, LHX4, GP1BB, FANCI, ZMPSTE24, WASHC5, B3GALNT2, WNT7A, PTCH1,
CDT1, HSPG2, FANCB, COMT, ZSWIM6, DYNC2H1, RAD21, FANCD2, NECTIN1, TCTN1, B9D1, PQBP1, CRPPA, PALB2, RB1, DHCR24, PGM1, COL2A1, GLI2, UFD1, PTDSS1, GPC4, COL11A2, POU1F1, TBX6,
FGF10, DHODH, JUP, ZNF469, SIX3, EARS2, RBM10, FOXC2, WDR11, HESX1, UBB, PDE6D, DOK7, POMT1, GJA1, MID1, RIPK4, PTPN11, IRF6, WNT3, GRIP1, FLNB, FKRP, PGAP3, TCOF1,
FEZF1, PEX5, HS6ST1, SOX2, COLEC11, BUB1, PAX3, SEC23A, FUZ, EYA1, MEIS2, CHST14, MAP2K1, FLRT3, ARVCF, B3GALT6, GRHL3, PHF8, VAX1, MEGF10, WDPCP, KMT2D, MASP1, LMX1B, AHI1,
PLCB4, RXYLT1, LHX3, IGBP1, CRBN, SMS, GNAI3, RNU4ATAC, SUMO1, POMT2, DYNC2I2, LARGE1, ALX1, PROKR2, NSDHL, FKTN, CDC6, FGFR3, FGF8, LIG4, SPRY4, FLII, ROR2, G6PC3, WDR35,
FOXE1, DYNC2I1, STAMBP, SLC26A2, RPS7, MESP2, FGD1, TACR3, BRAF, RAD51C, CCDC22, FKBP14, DHCR7, ORC1, DDX59, ALX3, RPL11, DUSP6, GPC3, GNPTG, FANCE, LETM1, CTCF, SHH, ZEB2,
SIX5, DMPK, KLHL41, PEX7, SMARCE1, POMGNT2, SLC2A10, NEB, BUB3, ANKRD11, RPS19, FTO, SPECC1L, PTCH2, FRAS1, CHRND, EFTUD2, MEOX1, ANOS1, NIPBL, OTX2, NSMF, CHSY1, PORCN, KANSL1,
RPL5, GLI3, PHGDH, SOX11, FANCG, MBTPS2, POLR1C, HOXA2, FGFR2, NEK1, NSUN2, TGFBR2, HYLS1, KISS1R, NBN, ARID1A, EMG1, INPP5E, FANCF, ACTB, FANCA, MKKS, SMC1A, GDF6, KIFBP,
TGIF1, MSX1, BRCA2, RPS24, EVC, RPS17, SEMA3E, SEMA3A, ARHGAP31, BMPER, EIF4A3, PRRX1, VANGL1, SOX9, RPGRIP1L, GATA1, STAT3, HYAL1, B3GNT1, BPNT2, FANCL, CHRNG, RAB40AL, CD96, MSX2,
SMOC1, TRPV4, STAC3, LEMD3, NOTCH2, TMEM67, RPL35A, CEP290, BCOR, CHD7, TMEM237, RET, FNBP4, COL4A1, EFNB1, B9D2, PIEZO2, LBR, KCNK9, PROP1, POMGNT1, B3GLCT, SOX10, AMER1, RAPSN,
SNX3, BUB1B, GJB2, TWIST1, TGFBR1, SEPTIN9, CDH1, OFD1, IFT80, IFT172, SOX3, RECQL4, RPS26, TBX22, IL17RD, GDF3, SMARCA4, SMARCB1, CRKL, YAP1, SUFU, NSD2, EVC2, TCTN2, RPGRIP1,
BMP4, CPLANE1, PROK2, ORC6, IKBKG, PIGL, ARID1B, TRAPPC9, RPL15, ITGA8, BCR, TMEM231, HOXD13, EPG5, KCNJ2, GMPPB, MAPK1, SATB2, CEP41, BRIP1, ORC4, ABCD3, ERCC4, PHF6, MAP2K2,
ACTG2, TMEM216, POMK, CC2D2A, CNTN4, TBX15, LMNA, CSPP1, COL11A1, KRAS, FLNA, ZIC2, TP63, MED12, HIRA, CHL1, KAT6B, WNT5A, FAM111A, SMAD3, EPHX1, CILK1, NELFA, SLX4, TCTN3,
POLR1D, ARL13B, MKS1, LFNG, GNPTAB, FGFR1, NAA10, C2CD3, PSAT1, TBX1, SLC35D1, CEP57, TBX4, PRDM5, PIGV, FREM2, TMCO1, FGF20, RPL26, FANCC, FAM20C, TFAP2A, FGF17, HDAC8, ATR,
SH2B1, SMC3, XYLT1, SCARF2, RPS29, SMAD4

Gene set: oral cleft
The presence of a cleft in the oral cavity, the two main types of which are cleft lip and cleft palate. In cleft lip, there is the congenital failure of the maxillary and median nasal processes to fuse, forming a groove or fissure in the lip. In cleft palate, there is a congenital failure of the palate to fuse properly, forming a grooved depression or fissure in the roof of the mouth. Clefts of the lip and palate can occur individually or together. It is preferable to code each defect separately. (Human Phenotype Ontology, HP_0000202)
Link: http://compbio.charite.de/hpoweb/showterm?id=HP:0000202
